Organism: Homo sapiens
Source: MSigDB 2026.2.Hs, Human Phenotype Ontology

Members (7):
- ZNF808 (zinc finger protein 808)
- GATA6 (GATA binding protein 6)
- PDX1 (pancreatic and duodenal homeobox 1)
- CNOT1 (CCR4-NOT transcription complex subunit 1)
- LHX1 (LIM homeobox 1)
- HNF1B (HNF1 homeobox B)
- PTF1A (pancreas associated transcription factor 1a)

Gene set: HP_PANCREATIC_APLASIA
Pancreatic aplasia. Aplasia of the pancreas. [https://orcid.org/0009-0006-4530-3154]
Exact source: HP:0100801
